Heme Oxygenase 1 Deficiency
Homo sapiens, Rat Genome Database disease ontology annotations

Identifier: DOID:9008996
Synonyms: HMOX1D; HMOX1-related condition
Parent terms: is a iron metabolism disease; is a hemolytic anemia; is a Growth Disorders
Evidence codes: EXP inferred from experiment; IAGP association of genotype and phenotype

Genes annotated directly (1):
- HMOX1 (heme oxygenase 1): EXP from CTD; IAGP from ClinVar; IAGP from OMIM; 4 more
